# cellular response to indole-3-methanol

Organism: Homo sapiens
Source: Gene Ontology annotations
Aspect: biological process
Evidence codes: IDA direct assay; IEA electronic annotation

Any process that results in a change in state or activity of a cell (in terms of movement, secretion, enzyme production, gene expression, etc.) as a result of an indole-3-methanol stimulus.

Genes annotated directly (5):
- BRCA1 (BRCA1 DNA repair associated): involved in, IDA PMID:10868478
- CDH1 (cadherin 1): involved in, IDA PMID:10868478
- CTNNA1 (catenin alpha 1): involved in, IDA PMID:10868478
- CTNNB1 (catenin beta 1): involved in, IDA PMID:10868478; IEA
- JUP (junction plakoglobin): involved in, IDA PMID:10868478; IEA

Identifier: GO:0071681
Synonyms: cellular response to indole-3-carbinol
Parent terms: is a response to indole-3-methanol; is a cellular response to alcohol; is a cellular response to nitrogen compound
